Organism: Caenorhabditis elegans
Source: WormEnrichr library Coexpression Predicted GO Molecular Function 2018
Set type: genes predicted for the term from their co-expression with genes already linked to it

Genes (134):
- ama-1 (DNA-directed RNA polymerase II subunit RPB1)
- ani-1 (Anillin-like protein 1)
- ani-2 (Anillin-like protein 2)
- apc-1 (Anaphase-promoting complex subunit 1)
- apc-17 (Anaphase-promoting complex subunit 1)
- arid-1 (AT-rich interactive domain-containing protein arid-1)
- athp-2 (Bromodomain adjacent to zinc finger domain protein 1A)
- atl-1 (Serine/threonine-protein kinase ATR;non-specific serine/threonine protein kinase)
- atm-1 (Serine/threonine-protein kinase ATM)
- bmk-1 (Kinesin-like protein)
- cacn-1 (Splicing factor Cactin)
- cdk-11.1 (Cyclin-dependent kinase 11.1)
- cep-1 (Transcription factor cep-1)
- cku-70 (Ku domain-containing protein)
- clk-2 (Telomere length regulation protein clk-2)
- cmtr-1 (Cap-specific mRNA (nucleoside-2'-O-)-methyltransferase 1)
- cpsf-1 (Cleavage/polyadenylation specificity factor A subunit C-terminal domain-containing protein;putative cleavage and polyadenylation specificity factor subunit 1)
- cua-1 (P-type Cu(+) transporter)
- cyk-3 (Ubiquitin carboxyl-terminal hydrolase cyk-3)
- cyk-4 (Rac GTPase-activating protein 1)
- dcr-1 (Death-promoting deoxyribonuclease)
- ddb-1 (DNA damage-binding protein 1)
- depd-5 (DEP domain-containing protein)
- dhc-1 (Dynein heavy chain, cytoplasmic)
- dis-3 (putative exosome complex exonuclease RRP44)
- dna-2 (DNA replication ATP-dependent helicase/nuclease DNA2)
- dog-1 (Helicase ATP-binding domain-containing protein)
- drh-3 (Helicase ATP-binding domain-containing protein)
- drp-1 (Dynamin-1-like protein drp-1)
- eel-1 (HECT-type E3 ubiquitin transferase)
- egl-45 (Eukaryotic translation initiation factor 3 subunit A)
- ego-1 (RNA-directed RNA polymerase)
- elpc-1 (Elongator complex protein 1)
- emb-4 (AAA_12 domain-containing protein;DNA2/NAM7 helicase-like C-terminal domain-containing protein;Intron-binding protein aquarius)
- eri-1 (3'-5' exonuclease eri-1)
- F55A11.4 (EF-hand domain-containing protein)
- F56D2.2 (RBR-type E3 ubiquitin transferase)
- fan-1 (Fanconi-associated nuclease;Fanconi-associated nuclease 1 homolog)
- fcd-2 (FANCD2)
- fnci-1 (FANCI helical domain-containing protein)
- gcn-2 (Eukaryotic translation initiation factor 2-alpha kinase gcn-2)
- glh-3 (ATP-dependent RNA helicase glh-3)
- glp-1 (glp-1/Notch intracellular domain)
- him-1 (Structural maintenance of chromosomes protein 1)
- him-6 (RecQ-like DNA helicase blm-1)
- hira-1 (Protein HIRA;Protein HIRA-like C-terminal domain-containing protein)
- icp-1 (Inner centromere protein ARK-binding domain-containing protein)
- imb-2 (Importin N-terminal domain-containing protein)
- imb-3 (Importin N-terminal domain-containing protein)
- K12D12.5 (RNase H domain-containing protein)
- klp-18 (Kinesin motor domain-containing protein)
- klp-19 (Kinesin-like protein klp-19)
- let-363 (Target of rapamycin homolog)
- let-716 (rRNA biogenesis protein RRP5)
- lex-1 (Tat-binding homolog 7)
- lin-35 (Retinoblastoma-like protein homolog lin-35)
- mcm-10 (Protein MCM10 homolog)
- mes-4 (Histone-lysine N-methyltransferase mes-4)
- met-2 (Histone-lysine N-methyltransferase met-2)
- mog-1 (putative pre-mRNA-splicing factor ATP-dependent RNA helicase mog-1)
- mog-7 (GCF C-terminal domain-containing protein)
- mre-11 (Double-strand break repair protein mre-11)
- msh-2 (DNA mismatch repair proteins mutS family domain-containing protein)
- msh-5 (MutS protein homolog 5)
- msh-6 (DNA mismatch repair protein)
- mtk-1 (Protein kinase domain-containing protein)
- mtr-4 (mRNA transport homolog 4)
- mut-7 (Exonuclease mut-7)
- nfi-1 (Nuclear factor I family protein)
- nmy-2 (Myosin-11)
- npp-10 (Nuclear pore complex protein Nup98)
- npp-14 (Nuclear pore complex protein 14)
- npp-9 (Nuclear Pore complex Protein)
- orc-1 (Origin recognition complex subunit 1)
- par-4 (Serine/threonine-protein kinase par-4)
- parg-1 (Poly(ADP-ribose) glycohydrolase 1;poly(ADP-ribose) glycohydrolase)
- pash-1 (DRBM domain-containing protein)
- phf-10 (PHD finger protein 10;PHD-type domain-containing protein)
- pig-1 (Maternal embryonic leucine zipper kinase)
- plk-1 (Serine/threonine-protein kinase plk-1)
- pold-1 (DNA polymerase delta catalytic subunit)
- pole-1 (DNA polymerase epsilon catalytic subunit)
- polq-1 (DNA polymerase theta)
- prg-1 (Piwi-like protein 1)
- prp-8 (Pre-mRNA-splicing factor 8 homolog)
- psme-4 (Proteasome activator complex subunit 4)
- rad-50 (DNA repair protein rad-50;Zinc-hook domain-containing protein)
- rcor-1 (REST corepressor rcor-1)
- rcq-5 (ATP-dependent DNA helicase)
- rga-3 (Rho-GAP domain-containing protein)
- rgr-1 (Mediator of RNA polymerase II transcription subunit 14)
- rha-1 (ATP-dependent RNA helicase A;RNA helicase)
- rpb-2 (DNA-directed RNA polymerase II subunit RPB2)
- rpc-1 (DNA-directed RNA polymerase subunit)
- rpn-2 (26S proteasome non-ATPase regulatory subunit 1)
- rpoa-2 (DNA-directed RNA polymerase I subunit RPA2 homolog)
- rrf-3 (RNA-directed RNA polymerase)
- rtel-1 (Regulator of telomere elongation helicase 1 homolog)
- sart-3 (Spliceosome associated factor 3, U4/U6 recycling protein)
- scc-1 (Sister chromatid cohesion protein 1)
- scc-3 (Cohesin subunit scc-3)
- sep-1 (Separin homolog sep-1)
- sftb-1 (Splicing factor 3B subunit 1 domain-containing protein)
- sin-3 (Paired amphipathic helix protein sin-3)
- sinh-1 (Stress-activated map kinase-interacting protein 1 homolog)
- smgl-2 (ATP-dependent RNA helicase DHX34)
- spd-2 (Spindle-defective protein 2)
- such-1 (Suppressor of spindle checkpoint defect 1)
- T16G12.6 (Exportin-T)
- taf-1 (Bromo domain-containing protein;Transcription initiation factor TFIID subunit 1)
- taf-6.2 (TAF6 C-terminal HEAT repeat domain-containing protein)
- tbcd-1 (Tubulin-specific chaperone D)
- tbck-1 (TBC domain-containing protein kinase-like protein)
- teg-4 (Splicing factor 3B subunit 3)
- thoc-2 (THO complex subunit 2)
- tim-1 (Protein timeless homolog)
- toe-1 (HEAT repeat-containing protein 1 homolog)
- trr-1 (Transcription-associated protein 1)
- uba-2 (SUMO-activating enzyme subunit uba-2)
- ubr-1 (E3 ubiquitin-protein ligase ubr-1)
- ubr-4 (UBR-type domain-containing protein)
- wago-1 (Argonaute protein wago-1)
- wee-1.3 (Membrane-associated tyrosine- and threonine-specific cdc2-inhibitory kinase wee-1.3)
- wrn-1 (ATP-dependent helicase wrn-1)
- xpc-1 (XPC (Xeroderma Pigmentosum group C) DNA repair gene homolog)
- xpd-1 (General transcription and DNA repair factor IIH helicase subunit XPD)
- xpf-1 (DNA repair endonuclease XPF)
- Y48C3A.20 (tRNA pseudouridine(55) synthase)
- Y57A10A.31 (RING-type domain-containing protein)
- ythc-2 (putative ATP-dependent RNA helicase spindle-E)
- zen-4 (Kinesin-like protein)
- znfx-1 (NFX1-type zinc finger-containing protein 1 homolog)
- zyg-12 (Zygote defective protein 12)
- zyg-9 (Zygote defective protein 9)

Set: ATP-dependent RNA helicase activity (GO:0004004)
